Organism: Xenopus tropicalis
Source: Gene Ontology annotations
Aspect: biological process
Evidence codes: IEA electronic annotation; ISS sequence or structural similarity

Genes annotated directly (4):
- abcb6 (ATP binding cassette subfamily B member 6 (LAN blood group)): acts upstream of or within, ISS
- urod (uroporphyrinogen decarboxylase): acts upstream of or within, IEA
- alas2 (5'-aminolevulinate synthase 2): acts upstream of or within, IEA
- alas1 (5'-aminolevulinate synthase 1): acts upstream of or within, IEA

Further genes annotated to more specific terms (15):
alad, atp5if1, blvra, cox10, cox15, cpox, fech, flvcr1, hmbs, hmox1, hmox2, ppox, rsad1, tmem14c, uros

GO term: porphyrin-containing compound metabolic process
The chemical reactions and pathways involving any member of a large group of derivatives or analogs of porphyrin. Porphyrins consists of a ring of four pyrrole nuclei linked each to the next at their alpha positions through a methine group.
Identifier: GO:0006778
Parent terms: is a tetrapyrrole metabolic process
Child terms with annotated genes: porphyrin-containing compound biosynthetic process (15); porphyrin-containing compound catabolic process (3); heme metabolic process (18); uroporphyrinogen III metabolic process (1)
